Organism: Arabidopsis thaliana
Source: Gene Ontology annotations
Aspect: biological process
Evidence codes: IBA biological aspect of ancestor; IDA direct assay; IMP mutant phenotype

Genes annotated directly (2):
- MPB2C (movement protein binding protein 2C): involved in, IDA PMID:8893552; IBA
- SPK1 (guanyl-nucleotide exchange factors;GTPase binding;GTP binding protein): involved in, IMP PMID:11826302

Further genes annotated to more specific terms (67):
- EB1B (end binding protein 1B)
- EB1a (microtubule end binding protein EB1A)
- SPC98 (spindle pole body component 98)
- EHD2 (EPS15 homology domain 2)
- AT3G01015 (TPX2 (targeting protein for Xklp2) protein family)
- VLN5 (actin filament bundling protein P-115-ABP protein)
- ROP1 (RHO-related protein from plants 1)
- WAVE5 (SCAR family protein)
- PIR121 (transcription activator)
- LST8-1 (Transducin/WD40 repeat-like superfamily protein)
- TCTP (translationally controlled tumor protein)
- RIC3 (ROP-interactive CRIB motif-containing protein 3)
- RAC2 (RAC-like 2)
- ARAC5 (RAC-like GTP binding protein 5)
- TNO1 (TGN-related, localized SYP41 interacting protein)
- TPX2
- ATN (cyclin family)
- CSI1 (binding protein)
- AT3G01450 (ARM repeat superfamily protein)
- ARAC9 (RAC-like 9)
- ARAC1 (RAC-like 1)
- WAVE2 (SCAR family protein)
- VAB2 (ATPase, V1 complex, subunit B protein)
- AT3G60660 (spindle/kinetochore-associated-like protein)
- AT5G37478 (TPX2 (targeting protein for Xklp2) protein family)
- DL1 (dynamin-like protein)
- AT5G07170 (Cell cycle regulated microtubule associated protein)
- RAC6 (RAC-like 6)
- CPB (Subunits of heterodimeric actin filament capping protein Capz superfamily)
- SCAR4 (SCAR family protein 4)
- SCAR2 (SCAR homolog 2)
- AT4G22860 (Cell cycle regulated microtubule associated protein)
- PCAP1 (plasma-membrane associated cation-binding protein 1)
- PLS (polari)
- ROP2 (RHO-related protein from plants 2)
- MAP65-1 (microtubule-associated proteins 65-1)
- AT5G62240 (Cell cycle regulated microtubule associated protein)
- NEDD1 (Transducin/WD40 repeat-like superfamily protein)
- VAB3 (ATPase, V1 complex, subunit B protein)
- AT5G44270 (TPX2 (targeting protein for Xklp2) protein family)
- RAC3 (RAC-like 3)
- AT4G11990 (Cell cycle regulated microtubule associated protein)
- AT5G65274 (ARP2/3 complex 16 kDa subunit (p16-Arc))
- CRK
- AT5G15510 (TPX2 (targeting protein for Xklp2) protein family)
- BRK1 (BRICK1)
- ROP10 (RHO-related protein from plants 10)
- IQD5 (IQ-domain 5)
- AFH1 (formin homology 1)
- EB1C (end binding protein 1C)
- AT2G43800 (Actin-binding FH2 (formin homology 2) family protein)
- AT1G03150 (Acyl-CoA N-acyltransferases (NAT) superfamily protein)
- AT2G34150 (SCAR family protein)
- MRH2 (Armadillo/beta-catenin repeat family protein / kinesin motor family protein)
- AT2G04845 (Acyl-CoA N-acyltransferases (NAT) superfamily protein)
- CPA (Subunits of heterodimeric actin filament capping protein Capz superfamily)
- FH19 (Actin-binding FH2 (formin homology 2) family protein)
- CLASP (CLIP-associated protein)
- VLN1 (villin-like 1)
- VLN4 (villin 4)
- ROP9 (RHO-related protein from plants 9)
- RAC10 (RAC-like 10)
- AT5G17410 (Spc97 / Spc98 family of spindle pole body (SBP) component)
- RIC4 (ROP-interactive CRIB motif-containing protein 4)
- MAP18 (microtubule-associated protein 18)
- VAB1 (ATPase, V1 complex, subunit B protein)
- LST8-2 (Transducin/WD40 repeat-like superfamily protein)

GO term: regulation of cytoskeleton organization
Any process that modulates the frequency, rate or extent of the formation, arrangement of constituent parts, or disassembly of cytoskeletal structures.
Identifier: GO:0051493
Synonyms: regulation of cytoskeleton organisation
Parent terms: is a regulation of organelle organization
Regulates: regulates cytoskeleton organization
Child terms with annotated genes: regulation of actin cytoskeleton organization (38); negative regulation of cytoskeleton organization (14); positive regulation of cytoskeleton organization (10); regulation of microtubule cytoskeleton organization (30)
